# positive regulation of attachment of mitotic spindle microtubules to kinetochore

Organism: Rattus norvegicus
Source: Gene Ontology annotations
Aspect: biological process
Evidence codes: IEA electronic annotation; ISO sequence orthology; ISS sequence or structural similarity

Any process that activates or increases the frequency, rate or extent of attachment of spindle microtubules to kinetochore involved in mitotic sister chromatid segregation.

Genes annotated directly (4):
- Becn1 (beclin 1): involved in, IEA; ISO
- Hnrnpu (heterogeneous nuclear ribonucleoprotein U): involved in, ISS; ISO
- Kat2b (lysine acetyltransferase 2B): involved in, IEA; ISO
- Kat5 (lysine acetyltransferase 5): involved in, ISS; ISO

Further genes annotated to more specific terms (1):
Aurkb

Identifier: GO:1902425
Synonyms: positive regulation of attachment of spindle microtubules to kinetochore involved in mitosis; positive regulation of attachment of spindle microtubules to kinetochore involved in mitotic sister chromatid segregation; positive regulation of attachment of spindle microtubules to mitotic chromosome; up regulation of attachment of spindle microtubules to kinetochore involved in mitosis; up regulation of attachment of spindle microtubules to kinetochore involved in mitotic sister chromatid segregation; up regulation of attachment of spindle microtubules to mitotic chromosome
Parent terms: is a positive regulation of attachment of spindle microtubules to kinetochore; is a regulation of attachment of mitotic spindle microtubules to kinetochore
Regulates: positively regulates attachment of mitotic spindle microtubules to kinetochore
Child terms with annotated genes: positive regulation of lateral attachment of mitotic spindle microtubules to kinetochore (1)
